bile duct adenoma
Homo sapiens, Alliance of Genome Resources disease annotations

A biliary tract benign neoplasm that results in a small firm white nodule with multiple bile ducts that are located in a fibrous stroma.

Identifier: DOID:5381
Synonyms: Bile Duct Adenomas; cholangioadenoma; Cholangioma; Cholangiomas
Parent terms: is a adenoma; is a Bile Duct Neoplasms
Evidence codes: IAGP association of genotype and phenotype; IEA electronic annotation

Associated genes (1):
- BRAF (B-Raf proto-oncogene, serine/threonine kinase): implicated, IAGP PMID:25704541 | implicated via orthology, IEA based on Braf (Rno)
